Muscle-eye-brain disease ORPHA:588
Homo sapiens, Enrichr library Orphanet Augmented 2021

Set type: genes associated with a disease
Resource: http://www.orphadata.org/

Genes (106):
- AARS2 (alanyl-tRNA synthetase 2, mitochondrial)
- ABL1 (ABL proto-oncogene 1, non-receptor tyrosine kinase)
- AGRN (agrin)
- ANKRD13B (ankyrin repeat domain 13B)
- ANKRD52 (ankyrin repeat domain 52)
- AP3D1 (adaptor related protein complex 3 subunit delta 1)
- ARHGAP39 (Rho GTPase activating protein 39)
- ATP2A2 (ATPase sarcoplasmic/endoplasmic reticulum Ca2+ transporting 2)
- B3GALNT2 (beta-1,3-N-acetylgalactosaminyltransferase 2)
- B4GALT2 (beta-1,4-galactosyltransferase 2)
- BCAR1 (BCAR1 scaffold protein, Cas family member)
- CASKIN2 (CASK interacting protein 2)
- CD276 (CD276 molecule)
- CDH24 (cadherin 24)
- CEP170B (centrosomal protein 170B)
- CHPF (chondroitin polymerizing factor)
- CLBA1 (clathrin binding box of aftiphilin containing 1)
- CLUH (CLUH binding protein of NUMT mRNA)
- CNOT12 (CCR4-NOT transcription complex subunit 12)
- CSNK1E (casein kinase 1 epsilon)
- CUL7 (cullin 7)
- DAG1 (dystroglycan 1)
- DDB1 (damage specific DNA binding protein 1)
- DHX30 (DExH-box helicase 30)
- DLG5 (discs large MAGUK scaffold protein 5)
- DMPK (DM1 protein kinase)
- DNAAF5 (dynein axonemal assembly factor 5)
- DYNC1H1 (dynein cytoplasmic 1 heavy chain 1)
- EARS2 (glutamyl-tRNA synthetase 2, mitochondrial)
- EIF4G1 (eukaryotic translation initiation factor 4 gamma 1)
- EMC1 (ER membrane protein complex subunit 1)
- FASN (fatty acid synthase)
- FBXO10 (F-box protein 10)
- FGD1 (FYVE, RhoGEF and PH domain containing 1)
- FKBP10 (FKBP prolyl isomerase 10)
- FKRP (fukutin related protein)
- FKTN (fukutin)
- FOXK2 (forkhead box K2)
- GANAB (glucosidase II alpha subunit)
- GCN1 (GCN1 activator of EIF2AK4)
- GMPPB (GDP-mannose pyrophosphorylase B)
- GNA11 (G protein subunit alpha 11)
- GOLGA2P7 (GOLGA2 pseudogene 7)
- GPC1 (glypican 1)
- GPR107 (G protein-coupled receptor 107)
- GPSM1 (G protein signaling modulator 1)
- GTF2IRD1 (GTF2I repeat domain containing 1)
- GTF3C1 (general transcription factor IIIC subunit 1)
- HDLBP (high density lipoprotein binding protein)
- HYOU1 (hypoxia up-regulated 1)
- ICMT (isoprenylcysteine carboxyl methyltransferase)
- IPO13 (importin 13)
- IPO9 (importin 9)
- KIF7 (kinesin family member 7)
- KLC2 (kinesin light chain 2)
- LARGE1 (LARGE xylosyl- and glucuronyltransferase 1)
- LARS2 (leucyl-tRNA synthetase 2, mitochondrial)
- LETM1 (leucine zipper and EF-hand containing transmembrane protein 1)
- LLGL1 (LLGL scribble cell polarity complex component 1)
- LONP1 (lon peptidase 1, mitochondrial)
- LRRC41 (leucine rich repeat containing 41)
- LSS (lanosterol synthase)
- MAP4 (microtubule associated protein 4)
- MAPK12 (mitogen-activated protein kinase 12)
- MAPK8IP1 (mitogen-activated protein kinase 8 interacting protein 1)
- MAST2 (microtubule associated serine/threonine kinase 2)
- MEGF8 (multiple EGF like domains 8)
- NAT14 (N-acetyltransferase 14 (putative))
- NFE2L1 (NFE2 like bZIP transcription factor 1)
- NLGN2 (neuroligin 2)
- NOMO1 (NODAL modulator 1)
- P3H4 (prolyl 3-hydroxylase family member 4 (inactive))
- PACSIN3 (protein kinase C and casein kinase substrate in neurons 3)
- PKD1 (polycystin 1, transient receptor potential channel interacting)
- PLEKHH3 (pleckstrin homology, MyTH4 and FERM domain containing H3)
- PLXNA1 (plexin A1)
- POFUT1 (protein O-fucosyltransferase 1)
- POLR1A (RNA polymerase I subunit A)
- POLR3A (RNA polymerase III subunit A)
- POMGNT1 (protein O-linked mannose N-acetylglucosaminyltransferase 1 (beta 1,2-))
- POMT1 (protein O-mannosyltransferase 1)
- POMT2 (protein O-mannosyltransferase 2)
- PRPF40B (pre-mRNA processing factor 40B)
- PRRC2B (proline rich coiled-coil 2B)
- PSMD3 (proteasome 26S subunit, non-ATPase 3)
- RBFOX2 (RNA binding fox-1 homolog 2)
- RHBDF1 (rhomboid 5 homolog 1)
- SCRIB (scribble planar cell polarity protein)
- SIX5 (SIX homeobox 5)
- STK25 (serine/threonine kinase 25)
- SUN1 (Sad1 and UNC84 domain containing 1)
- TBC1D16 (TBC1 domain family member 16)
- THOP1 (thimet oligopeptidase 1)
- TMEM132A (transmembrane protein 132A)
- TMEM201 (transmembrane protein 201)
- TMEM237 (transmembrane protein 237)
- TNPO2 (transportin 2)
- UBFD1 (ubiquitin family domain containing 1)
- URB1 (URB1 ribosome biogenesis factor)
- USP22 (ubiquitin specific peptidase 22)
- USP5 (ubiquitin specific peptidase 5)
- WFS1 (wolframin ER transmembrane glycoprotein)
- ZC3H7B (zinc finger CCCH-type containing 7B)
- ZNF512B (zinc finger protein 512B)
- ZNF629 (zinc finger protein 629)
- ZNRF3 (zinc and ring finger 3)
